# PTPN7

Organism: Homo sapiens
Source: miEAA, miRTarBase mature

microRNAs (3):
- hsa-miR-335-5p
- hsa-miR-126-3p
- hsa-miR-126-5p
